positive regulation of granulocyte colony-stimulating factor production
Rattus norvegicus, Gene Ontology annotations

Any process that activates or increases the frequency, rate, or extent of production of granulocyte colony-stimulating factor.

Identifier: GO:0071657
Synonyms: positive regulation of colony stimulating factor 3 (granulocyte) production; positive regulation of CSF3 production; positive regulation of filgrastim production; positive regulation of G-CSF production; positive regulation of granulocyte colony stimulating factor production; positive regulation of lenograstim production
Parent terms: is a regulation of granulocyte colony-stimulating factor production; is a positive regulation of macrophage colony-stimulating factor production
Regulates: positively regulates granulocyte colony-stimulating factor production
Aspect: biological process
Evidence codes: IEA electronic annotation; ISO sequence orthology; ISS sequence or structural similarity

Genes annotated directly (3):
- Tslp (thymic stromal lymphopoietin): involved in, ISO
- Cd34 (CD34 molecule): involved in, ISS; ISO
- Isl1 (ISL LIM homeobox 1): involved in, IEA; ISO
